CD19 (Homo sapiens): relations recorded in MSigDB transcription factor motif sets

CD19 has its expression controlled by ETS2; FOXA1; OR5I1; ZIC2.